# WAY-323758

Organism: Homo sapiens
Source: Probes & Drugs

Targets (6):
- ALDH1A1 (aldehyde dehydrogenase 1 family member A1): biochemical pActivity 4.55
- GAA (alpha glucosidase): biochemical pActivity 4.6
- GLA (galactosidase alpha): biochemical pActivity 4.45
- HPGD (15-hydroxyprostaglandin dehydrogenase): biochemical pActivity 4.6
- IMPA1 (inositol monophosphatase 1): biochemical pActivity 4.9
- KDM4E (lysine demethylase 4E): biochemical pActivity 4.55
